Organism: Homo sapiens
Source: Gene Ontology annotations
Aspect: biological process
Evidence codes: IDA direct assay

Genes annotated directly (1):
- TAPBPL (TAP binding protein like): involved in, IDA PMID:23401559

Further genes annotated to more specific terms (1):
- HFE (homeostatic iron regulator)

GO term: negative regulation of antigen processing and presentation of peptide antigen via MHC class I
Any process that stops, prevents, or reduces the frequency, rate, or extent of antigen processing and presentation of peptide antigen via MHC class I.
Identifier: GO:0002590
Synonyms: down regulation of antigen processing and presentation of peptide antigen via MHC class I; down-regulation of antigen processing and presentation of peptide antigen via MHC class I; downregulation of antigen processing and presentation of peptide antigen via MHC class I; negative regulation of peptide antigen processing and presentation via MHC class I
Parent terms: is a negative regulation of antigen processing and presentation of peptide antigen; is a regulation of antigen processing and presentation of peptide antigen via MHC class I
Regulates: negatively regulates antigen processing and presentation of peptide antigen via MHC class I
Child terms with annotated genes: negative regulation of antigen processing and presentation of endogenous peptide antigen via MHC class I (1)
